# Secondary diabetes mellitus

Organism: Homo sapiens
Source: Enrichr library PheWeb 2019
Set type: genes mapped to variants associated with a trait
Resource: http://pheweb.sph.umich.edu/

Genes (14):
- KAZN (kazrin, periplakin interacting protein)
- TNIK (TRAF2 and NCK interacting kinase)
- BICC1 (BicC family RNA binding protein 1)
- SETD7 (SET domain containing 7, histone lysine methyltransferase)
- KRTAP4-7 (keratin associated protein 4-7)
- RRAS (RAS related)
- PIK3C3 (phosphatidylinositol 3-kinase catalytic subunit type 3)
- SI (sucrase-isomaltase)
- WDFY3 (WD repeat and FYVE domain containing 3)
- FAIM2 (Fas apoptotic inhibitory molecule 2)
- FAM47B (family with sequence similarity 47 member B)
- TOPBP1 (DNA topoisomerase II binding protein 1)
- TIGAR (TP53 induced glycolysis regulatory phosphatase)
- PRR12 (proline rich 12)
